# ZNF286B (zinc finger protein 286B (pseudogene))

Organism: Homo sapiens
Source: ChEA3 tissue library, upper GI
Content: genes co-expressed with the factor in samples of this tissue

Co-expressed genes (300):
RPL10AP3, RP11-1046B16.1, PCDHB3, PCDHB7, NPAS3, FABP5P11, RPL26P34, MAGEB3, RP11-158N24.1, RP11-445N18.3, RPL17P50, RPL18AP2, RP11-177C12.4, OR7E5P, ATP5MC2P3, KARS1P1, LDHBP2, ARGFXP2, CTD-3214H19.12, DHFR2, IGSF22, BAD, RP11-281O15.7, CTC-458A3.1, PSPN,
RP11-229M1.2, RAB6D, POLR3GL, SFT2D3, RPL5P23, AP000354.2, RP11-798K23.5, RP11-1084A12.1, CTD-3131K8.1, RPL37AP1, AC007229.3, TATDN1P1, MORC1, LIN54, NPM1P24, OR7E66P, HMGB1P8, TMCO5A, PALM3, RPL26P3, SNRPCP17, GSTA11P, RP11-498D10.8, RP11-179D22.1, RP1-66C13.4,
XPNPEP2, ZNF443, RPL31P2, RP11-466F5.3, CICP7, RP11-546B8.5, MIR1915HG, GEMIN8P3, GOLGA2P9, SLC10A1, GTF2H2B, CTD-2410N18.1, AGAP12P, RP11-100N21.1, ZNF662, RSL24D1P6, LRRC3B, RP11-715I4.1, ASNSD1, AC145212.1, C2orf92, AC026150.6, MYRFL, HEXA, SULT1C5P,
RPL7P32, PLK4, USP16, RP11-145E5.5, MOV10L1, SLC25A11, RABGEF1, COA4, CHIC2, HMGB3P17, NAA40, GASK1B, CCDC159, SLC19A4P, SMLR1, EIF3LP2, RPL36P16, PTPRN2, RHCE, RP11-188I24.1, CEP164P1, ZNF12, EMC1, RPL23AP74, STAU2,
RCCD1, IPO8, RPL30, CETN4P, C6orf163, ZNF724, KCNF1, RMP64, RP11-347C18.1, CATSPERD, RP4-800M22.4, OR4K2, TAOK3, OR7E21P, MAPRE3, EQTN, CCDC175, RP11-12A2.1, RPSAP73, ZKSCAN2, FRMD5, CIMAP1C, RP11-240E2.2, RARB, TMEM106A,
P2RY11, RP11-589M4.4, APH1B, BCLAF3, SMCO3, DACH1, PADI4, RP11-745O10.4, RPL31P11, RPS10P5, RPL37A, RPL27, MOCS1, NACA4P, LIMS2, RIPPLY3, CRISPLD1, RPL23AP7, ACSBG2, SKA2, RPL21P44, PPP2CB, VIRMA, CCDC28A, HIC1,
LRRC10, KIF5C, NDUFB1, ZNF148, RPL36AP26, MED20, CTB-1048E9.7, SF3B5, TRAPPC2, RP3-507I15.1, HMGN1P18, C6orf141, DNAJB4, TFAP4, TNFRSF19, REV3L, MED7, FLG2, THOC2, APCDD1, NNAT, TRPA1, RP4-595K12.2, WFIKKN1, SRM,
CPT1C, YIPF2, MAGEL2, TMEM39A, RP11-483K5.2, ZNF404, RP11-325P15.2, RP11-401N16.2, RPL6P25, ADAMTS19, SPART, RPS4XP7, PDCD6, TMEM233, PRSS50, TIMM8A, SRRM4, TMEM167A, KATNA1, SERP1, DBN1, RP11-465N4.2, RADX, ZNF254, INO80C,
RP11-172F4.2, AKAP11, RP11-52B19.10, COPRS, TMEM62, FBXL20, CTD-2272G21.2, PNLIPRP2, RPL7AP30, OVOS2P, RPL23P2, NMT2, CLDN11, AC090602.2, STK33P1, ZNF471, CT55, SYT17, CEP41, RPL3P8, ZFP42, BTF3P8, HDX, SMKR1, CD248,
COX6B1, ZNF571, SPIN3, RP1-278E11.3, FPGT, RP11-253E3.1, SNUPN, RARRES2, MTCO3P12, MPI, CTC-550B14.1, FBXL7, GTF2IP12, KCTD18, RP11-18B3.2, DDX10P1, ZFP82, AARSD1, SSPOP, TMEM214, PCDHB16, BCRP2, CD320, GCNT7, RP11-365O16.5,
TOMM22, TRAPPC2B, FTH1P5, TWIST2, USP3, ADGRD2, P2RX5-TAX1BP3, CDPF1, SERP2, RP11-347C12.1, FAM90A2P, CALHM1, NGDN, KCTD16, RPL21P11, SRPK3, TMEM86A, KRT10, RP11-141C7.2, AC005752.10, DGAT2, RP3-340B19.2, RPL13AP2, OTUB2, CLK3,
IFI27L1, BMI1, TEX21P, TCF7L2, TSHZ3, MFF, USHBP1, RPL19P21, IL21R, MCCC1, HSP90AA5P, CH17-472G23.2, DNAJC5B, EPHB2, SLC22A20P, CADM2, DRD5, GADL1, RPL7P18, GCLC, SLC38A7, NOC2LP1, RPL34P26, GS1-111G14.1, AL513523.1
